# UGGGAAG

Organism: Gallus gallus
Source: miEAA, miRBase Seed family mature

microRNAs (1):
- gga-miR-6695-5p
